Organism: Aspergillus nidulans FGSC A4
Source: Gene Ontology annotations
Aspect: molecular function
Evidence codes: IEA electronic annotation

Genes annotated directly (2):
- ANIA_01502 (protein nagA): enables, IEA
- ANIA_02424: enables, IEA

GO term: beta-N-acetylhexosaminidase activity
Catalysis of the hydrolysis of terminal non-reducing N-acetyl-D-hexosamine residues in N-acetyl-beta-D-hexosaminides.
Identifier: GO:0004563
Parent terms: is a hexosaminidase activity
Child terms with annotated genes: beta-N-acetylglucosaminidase activity (1)
